Organism: Mus musculus
Source: MSigDB 2026.2.Mm, GO biological process

Members (29):
- Ace (angiotensin I converting enzyme)
- Ahi1 (Abelson helper integration site 1)
- Appl2 (adaptor protein, phosphotyrosine interaction, PH domain and leucine zipper containing 2)
- Cartpt (CART prepropeptide)
- Cers1 (ceramide synthase 1)
- Ctnnd1 (catenin delta 1)
- Enpp1 (ectonucleotide pyrophosphatase/phosphodiesterase 1)
- Esr1 (estrogen receptor 1 (alpha))
- Fabp5 (fatty acid binding protein 5, epidermal)
- Grb10 (growth factor receptor bound protein 10)
- Grk2 (G protein-coupled receptor kinase 2)
- Gsk3a (glycogen synthase kinase 3 alpha)
- Il1b (interleukin 1 beta)
- Inpp5k (inositol polyphosphate 5-phosphatase K)
- Lep (leptin)
- Lmbrd1 (LMBR1 domain containing 1)
- Myc (Myc proto-oncogene, bHLH transcription factor)
- Ostn (osteocrin)
- Pea15a (proliferation and apoptosis adaptor protein 15A)
- Pid1 (phosphotyrosine interaction domain containing 1)
- Prkca (protein kinase C, alpha)
- Prkcb (protein kinase C, beta)
- Ptprm (protein tyrosine phosphatase receptor type M)
- Rhoq (ras homolog family member Q)
- Sh2b2 (SH2B adaptor protein 2)
- Sirt6 (sirtuin 6)
- Stxbp3 (syntaxin binding protein 3)
- Tnf (tumor necrosis factor)
- Upk3b (uroplakin 3B)

Gene set: GOBP_NEGATIVE_REGULATION_OF_D_GLUCOSE_TRANSMEMBRANE_TRANSPORT
negative regulation of D-glucose transmembrane transport
Exact source: GO:0010829
